Organism: Gallus gallus
Source: miRDB v6.0
Method: targets predicted by MirTarget, scored from 50 to 100; a score above 80 is most likely real

Predicted targets, score 80 to 90 (79):
- ACBD5 (acyl-CoA binding domain containing 5)
- ADAMTS6 (ADAM metallopeptidase with thrombospondin type 1 motif 6)
- BIK (BCL2 interacting killer)
- CADM2 (cell adhesion molecule 2)
- CBWD1 (COBW domain containing 1)
- CCDC110 (coiled-coil domain containing 110)
- CCNT2 (cyclin T2)
- CD2AP (CD2 associated protein)
- CERK (ceramide kinase)
- CSTB (cystatin B)
- DCAF17 (DDB1 and CUL4 associated factor 17)
- DUSP16 (dual specificity phosphatase 16)
- EPHA6 (EPH receptor A6)
- FGFR2 (fibroblast growth factor receptor 2)
- FXR1 (FMR1 autosomal homolog 1)
- GAS7 (growth arrest specific 7)
- GSTO2 (glutathione S-transferase omega 2)
- IFFO2 (intermediate filament family orphan 2)
- IKBIP (IKBKB interacting protein)
- KIF3B (kinesin family member 3B)
- KRT23 (keratin 23)
- LAPTM5 (lysosomal protein transmembrane 5)
- LARP4 (La ribonucleoprotein domain family member 4)
- LGMN (legumain)
- LOC101748065 (myosin-5-like)
- LOC121106448 (SLIT and NTRK like family member 2)
- MAFB (MAF bZIP transcription factor B)
- MCM4 (minichromosome maintenance complex component 4)
- MCTP2 (multiple C2 and transmembrane domain containing 2)
- MIDEAS (mitotic deacetylase associated SANT domain protein)
- MN1 (MN1 proto-oncogene, transcriptional regulator)
- MSI2 (musashi RNA binding protein 2)
- MUC27 (mucin 27, cell surface associated)
- NAA16 (N(alpha)-acetyltransferase 16, NatA auxiliary subunit)
- NPPA (natriuretic peptide A)
- ORMDL3 (ORMDL sphingolipid biosynthesis regulator 3)
- PAQR8 (progestin and adipoQ receptor family member 8)
- PARD6G (par-6 family cell polarity regulator gamma)
- PEX2 (peroxisomal biogenesis factor 2)
- PKIA (protein kinase (cAMP-dependent, catalytic) inhibitor alpha)
- PTPN12 (protein tyrosine phosphatase, non-receptor type 12)
- RAB14 (RAB14, member RAS oncogene family)
- RAB8A (RAB8A, member RAS oncogene family)
- RAD23B (RAD23 homolog B, nucleotide excision repair protein)
- RAD52 (RAD52 homolog, DNA repair protein)
- RBM10 (RNA binding motif protein 10)
- RBM3 (RNA binding motif (RNP1, RRM) protein 3)
- RHBDL3 (rhomboid like 3)
- RNASEH2B (ribonuclease H2 subunit B)
- SDHA (succinate dehydrogenase complex flavoprotein subunit A)
- SEC61A2 (Sec61 translocon alpha 2 subunit)
- SERPINB12 (serpin family B member 12)
- SET (SET nuclear proto-oncogene)
- SH3PXD2A (SH3 and PX domains 2A)
- SIK2 (salt inducible kinase 2)
- SLC1A2 (solute carrier family 1 member 2)
- SLC35F5 (solute carrier family 35 member F5)
- SLC40A1 (solute carrier family 40 member 1)
- SRP9 (signal recognition particle 9)
- SS18L1 (SS18L1, nBAF chromatin remodeling complex subunit)
- ST18 (ST18, C2H2C-type zinc finger)
- TANC2 (tetratricopeptide repeat, ankyrin repeat and coiled-coil containing 2)
- TMCC3 (transmembrane and coiled-coil domain family 3)
- TMF1 (TATA element modulatory factor 1)
- TP73 (tumor protein p73)
- TPM3 (tropomyosin 3)
- TRADD (TNFRSF1A associated via death domain)
- TTC21B (tetratricopeptide repeat domain 21B)
- UBE2G1 (ubiquitin conjugating enzyme E2 G1)
- UBLCP1 (ubiquitin like domain containing CTD phosphatase 1)
- USP7 (ubiquitin specific peptidase 7)
- VIM (vimentin)
- WHSC1L1 (Wolf-Hirschhorn syndrome candidate 1-like 1)
- YBX3 (Y-box binding protein 3)
- ZDHHC21 (zinc finger DHHC-type containing 21)
- ZFHX4 (zinc finger homeobox 4)
- ZFYVE1 (zinc finger FYVE-type containing 1)
- ZSWIM6 (zinc finger SWIM-type containing 6)
- ZZZ3 (zinc finger ZZ-type containing 3)

Predicted targets, score 90 to 100 (26):
- APPL1 (adaptor protein, phosphotyrosine interacting with PH domain and leucine zipper 1)
- ARPC1B (actin related protein 2/3 complex subunit 1B)
- C17orf75 (C17orf75 homolog)
- C1orf21 (C1orf21 homolog)
- CFAP36 (cilia and flagella associated protein 36)
- DGKB (diacylglycerol kinase beta)
- EPB41L1 (erythrocyte membrane protein band 4.1 like 1)
- ETS1 (v-ets avian erythroblastosis virus E26 oncogene homolog 1)
- INTS1 (integrator complex subunit 1)
- ISY1 (ISY1 splicing factor homolog)
- LOC769512 (uncharacterized LOC769512)
- NDST3 (N-deacetylase and N-sulfotransferase 3)
- NNT (nicotinamide nucleotide transhydrogenase)
- NOL4 (nucleolar protein 4)
- NUFIP2 (NUFIP2, FMR1 interacting protein 2)
- PCSK7 (proprotein convertase subtilisin/kexin type 7)
- PERM1 (PPARGC1 and ESRR induced regulator, muscle 1)
- POLE3 (DNA polymerase epsilon 3, accessory subunit)
- PROSER2 (proline and serine rich 2)
- SDR16C5 (short chain dehydrogenase/reductase family 16C, member 5)
- SLC25A29 (solute carrier family 25 member 29)
- TBL1XR1 (transducin beta like 1X receptor 1)
- USP1 (ubiquitin specific peptidase 1)
- WAPL (WAPL cohesin release factor)
- ZBTB18 (zinc finger and BTB domain containing 18)
- ZBTB43 (zinc finger and BTB domain containing 43)

Transcript models since retired from RefSeq, score 80 or more (70):
- XM_015286990
- XM_015284941
- XM_015288597
- XM_015282196
- XM_015296227
- XM_015287978
- XM_015276949
- XM_015296167
- XM_015295215
- XM_004940506
- XM_015285790
- XM_015297138
- XM_004940510
- XM_015296170
- XM_004940505
- XM_015284939
- XM_015296178
- XM_015296177
- XM_015284937
- XM_015295220
- XM_015296183
- XM_015296182
- XM_015286220
- XM_015291024
- XM_004940502
- XM_015297410
- XM_015297412
- XM_015296176
- XM_015286995
- XM_015284052
- XM_015296394
- XM_015287975
- XM_423762
- XM_015281876
- XM_004944286
- XM_015285770
- XM_015297139
- XM_015296171
- XM_015286994
- XM_015284690
- XM_015284940
- XM_015296168
- XM_015278395
- XM_015278297
- XM_004940500
- XM_015285133
- XM_015282619
- XM_015281364
- XM_015297413
- XM_015284938
- XM_004940501
- XM_015282413
- XM_015278095
- XM_015284942
- XM_015285132
- XM_015277554
- XM_015275702
- XM_015297415
- XM_015296180
- XM_003642808
- XM_015296172
- XM_015281877
- XM_015296226
- XM_015296236
- XM_015286992
- XM_015297409
- XM_015284057
- XM_015277555
- XM_015296185
- XM_015296173

microRNA: gga-miR-338-3p
